Organism: Homo sapiens
Source: DGIdb

Targets (7):
- HSD17B10 (hydroxysteroid 17-beta dehydrogenase 10): DTC
- THPO (thrombopoietin): DTC
- SLC6A4 (solute carrier family 6 member 4): inhibitor; GuideToPharmacology, TEND, TdgClinicalTrial
- DRD1 (dopamine receptor D1): DTC
- SLC6A2 (solute carrier family 6 member 2): inhibitor; GuideToPharmacology, TEND, TTD, TdgClinicalTrial
- NFKB1 (nuclear factor kappa B subunit 1): DTC
- CYP2D6 (cytochrome P450 family 2 subfamily D member 6 (gene/pseudogene)): DTC, FDA, PharmGKB

Compound: PROTRIPTYLINE
